Organism: Escherichia coli K-12
Source: Gene Ontology annotations
Aspect: molecular function
Evidence codes: IBA biological aspect of ancestor; IDA direct assay; IEA electronic annotation; IMP mutant phenotype

Genes annotated directly (3):
- rimL (ribosomal-protein-L12-serine N-acetyltransferase): enables, IDA PMID:17445774; IBA
- rimI (protein N-acetyltransferase RimI): enables, IMP PMID:6991870; IEA; IBA
- rimJ (ribosomal-protein-S5-alanine N-acetyltransferase): enables, IMP PMID:385889; IEA; IBA

GO term: protein-N-terminal-alanine acetyltransferase activity
Catalysis of the reaction: acetyl-CoA + N-terminal L-alanyl-[protein] = CoA + H+ + N-terminal N(alpha)-acetyl-L-alanyl-[protein].
Identifier: GO:0008999
Synonyms: peptide-alanine-alpha-N-acetyltransferase activity
Parent terms: is a protein-N-terminal amino-acid acetyltransferase activity
